microRNA set: SNHG5
Species: Homo sapiens
Database: miEAA, NPInter mature

microRNAs (56):
hsa-miR-377-3p, hsa-miR-151a-3p, hsa-miR-452-3p, hsa-miR-382-5p, hsa-miR-526b-3p, hsa-miR-92b-3p, hsa-miR-376a-3p, hsa-miR-5590-3p, hsa-miR-106b-3p, hsa-miR-412-3p, hsa-miR-373-3p, hsa-miR-25-3p, hsa-miR-551b-5p, hsa-miR-655-3p, hsa-miR-22-3p, hsa-miR-92a-1-5p, hsa-miR-132-3p, hsa-miR-30d-3p, hsa-miR-106a-3p, hsa-miR-6884-5p, hsa-miR-136-3p, hsa-miR-193b-3p, hsa-miR-93-3p, hsa-miR-20b-3p, hsa-miR-363-5p,
hsa-miR-103a-2-5p, hsa-miR-542-3p, hsa-miR-154-3p, hsa-miR-892c-3p, hsa-miR-26a-5p, hsa-miR-202-3p, hsa-miR-361-3p, hsa-miR-7-2-3p, hsa-miR-539-3p, hsa-miR-4676-3p, hsa-miR-30b-3p, hsa-miR-205-5p, hsa-miR-519d-3p, hsa-miR-485-3p, hsa-miR-379-3p, hsa-miR-487a-3p, hsa-miR-4782-5p, hsa-miR-758-3p, hsa-miR-369-3p, hsa-miR-323a-3p, hsa-miR-217-5p, hsa-miR-340-5p, hsa-miR-374c-5p, hsa-miR-186-3p, hsa-miR-30e-3p,
hsa-miR-142-3p, hsa-miR-384, hsa-miR-367-3p, hsa-miR-212-5p, hsa-miR-551a, hsa-miR-335-3p
